Organism: Xenopus laevis
Source: Alliance of Genome Resources disease annotations
Evidence codes: IEA electronic annotation

Associated genes (2):
- lpl.L: implicated via orthology, IEA based on LPL (Hsa)
- lpl.S: implicated via orthology, IEA based on LPL (Hsa)

Disease: familial lipoprotein lipase deficiency
A familial hyperlipemia characterized by a deficiency of the enzyme lipoprotein lipase and the subsequent build up of chylomicrons and increased plasma concentration of triglycerides.
Identifier: DOID:14118
Synonyms: Burger Grutz Syndrome; Burger-Grutz syndromes; C-II Anapolipoproteinemia; C-II anapolipoproteinemias; Essential Familial Hyperlipemia; essential familial hyperlipemias
Parent terms: is a autosomal recessive disease; is a familial chylomicronemia syndrome; is a Hyperlipoproteinemias
